Disease: spermatogenic failure 100
Species: Xenopus tropicalis
Database: Alliance of Genome Resources disease annotations
Description: A spermatogenic failure characterized by male infertility due to asthenoteratozoospermia resulting from multiple morphologic abnormalities of the sperm flagella that has material basis in homozygous or compound heterozygous mutation in the DNAH12 gene on chromosome 3p14.
Identifier: DOID:0070729
Synonyms: SPGF100
Parent terms: is a autosomal recessive disease; is a spermatogenic failure
Evidence codes: IEA electronic annotation

Associated genes (1):
- dnah12 (dynein, axonemal, heavy chain 12): implicated via orthology, IEA based on DNAH12 (Hsa)
